monoatomic cation transport
Drosophila melanogaster, Gene Ontology annotations

The directed movement of a monoatomic cation, into, out of or within a cell, or between cells, by means of some agent such as a transporter or pore. Monatomic cations (also called simple cations) are positively charged ions consisting of exactly one atom.

Identifier: GO:0006812
Parent terms: is a monoatomic ion transport
Child terms with annotated genes: metal ion transport (266); monoatomic cation transmembrane transport (343)
Aspect: biological process
Further genes annotated only to more specific terms: 334
Evidence codes: IBA biological aspect of ancestor; IDA direct assay; IEA electronic annotation; ISS sequence or structural similarity; NAS non-traceable author statement; TAS traceable author statement

Genes annotated directly (22):
- Cngl (Cyclic nucleotide-gated ion channel-like): involved in, ISS PMID:12087135
- Atpalpha (Na pump alpha subunit): involved in, IDA PMID:9648860; IDA PMID:9680312
- unc80 (uncoordinated 80): involved in, NAS PMID:24223770
- nrv2 (nervana 2): involved in, IDA PMID:9648860; IEA
- pyx (pyrexia): involved in, IDA PMID:15731759
- unc79 (uncoordinated 79): involved in, NAS PMID:24223770
- CG42638 (uncharacterized protein): involved in, IDA PMID:24375408; ISS
- Trpgamma (Transient receptor potential cation channel gamma): involved in, IDA PMID:10896160
- nAChRalpha6 (nicotinic Acetylcholine Receptor alpha6): involved in, IDA PMID:19944756; IDA PMID:22727315
- trpl (transient receptor potential-like): involved in, IDA PMID:10896160
- Trpml (Transient receptor potential cation channel, mucolipin): involved in, IDA PMID:24375408; ISS
- CG42260 (uncharacterized protein): involved in, ISS PMID:12087135
- na (narrow abdomen): involved in, NAS PMID:24223770
- TrpA1 (Transient receptor potential cation channel A1): involved in, IDA PMID:12815418; IDA PMID:23027824
- GluRIA (Glutamate receptor IA): involved in, IDA PMID:1359540
- nAChRalpha5 (nicotinic Acetylcholine Receptor alpha5): involved in, IDA PMID:19944756; IDA PMID:22727315
- CngB (Cyclic nucleotide-gated ion channel subunit B): involved in, ISS PMID:12087135
- nAChRalpha3 (nicotinic Acetylcholine Receptor alpha3): involved in, IDA PMID:9681478
- Capa (Capability): involved in, TAS PMID:14729156
- GluRIB (Glutamate receptor IB): involved in, ISS PMID:10798390
- nrv1 (nervana 1): involved in, IDA PMID:9648860; IEA
- nAChRalpha7 (nicotinic Acetylcholine Receptor alpha7): involved in, IDA PMID:22727315

Genes annotated directly: involved in, ISS (7):
- iav (inactive)
- JYalpha (JYalpha)
- nan (nanchung)
- nompC (no mechanoreceptor potential C)
- Pkd2 (Polycystic kidney disease 2)
- Tmem63 (Transmembrane protein 63)
- wtrw (water witch)

Genes annotated directly: involved in, IEA (15):
ZnT63C, CG33181, Nha1, nrv3, Nha2, ZnT41F, ZnT49B, ZnT33D, Nhe3, ZnT86D, ZnT35C, Nhe1, ATP7, ZnT77C, Nhe2

Genes annotated directly: involved in, IBA (5):
CG12376, CG13223, CG14743, CG14744, CG5348

Complexes and other annotated entities (1):
- Sodium leak channel complex: involved in, NAS PMID:24223770
